Organism: Candida tropicalis MYA-3404
Source: Gene Ontology annotations
Aspect: biological process
Evidence codes: IEA electronic annotation

Genes annotated directly (1):
- CTRG_00516 (uncharacterized protein): acts upstream of or within, IEA

GO term: tubulin complex assembly
The aggregation and bonding together of alpha- and beta-tubulin to form a tubulin heterodimer.
Identifier: GO:0007021
Synonyms: tubulin assembly
Parent terms: is a protein-containing complex assembly
